Organism: Arabidopsis thaliana
Source: Gene Ontology annotations
Aspect: molecular function
Evidence codes: IBA biological aspect of ancestor; IDA direct assay; IEA electronic annotation

Genes annotated directly (6):
- AAE11 (AMP-dependent synthetase and ligase family protein): enables, IDA PMID:12805634; IEA
- AAE13 (AMP-dependent synthetase and ligase family protein): enables, IBA
- AAE14 (acyl-activating enzyme 14): enables, IBA
- AAE3 (AMP-dependent synthetase and ligase family protein): enables, IBA
- AAE7 (acyl-activating enzyme 7): enables, IDA PMID:12805634; IEA; IBA
- ACOS5 (acyl-CoA synthetase 5): enables, IDA PMID:19218397

Genes annotated directly: enables, IEA (7):
AT5G63380 AT4G19010 AT4G05160 AT2G17650 LACS7 OPCL1 AAE1

GO term: medium-chain fatty acid-CoA ligase activity
Catalysis of the reaction: a medium-chain fatty acid + ATP + CoA = a medium-chain fatty acyl-CoA + AMP + diphosphate. A medium-chain fatty acid has an aliphatic tail containing 6 to 12 carbons.
Identifier: GO:0031956
Synonyms: medium-chain fatty-acid-CoA ligase activity; medium-chain-fatty-acid-CoA ligase activity
Parent terms: is a fatty acid-CoA ligase activity
Child terms with annotated genes: decanoate-CoA ligase activity (3)
